# PMC7911386 F2

Organism: Homo sapiens
Source: Enrichr library PFOCR Pathways 2023
Set type: genes read from a pathway figure of a published paper
Resource: https://pfocr.wikipathways.org/

Genes (13):
CCL2, CCL12, EGR1, MYD88, TLR8, CRP, IRAK2, ACE2, IRF7, TLR7, NLRP3, MAPK6, BAX

Study: PMC7911386
